Gene set: Facial motor nucleus
Species: Mus musculus (genes given as human orthologs)
Database: Harmonizome dataset Allen Brain Atlas Adult Mouse Brain Tissue Gene Expression Profiles
Description: Nucleus located in the pontine tegmentum containing motor neurons that innervate the muscles of the face. Some neurons that project to the cerebellum have also been identified in some species. (Uber Anatomy Ontology, UBERON_0003011)
Set type: tissue
Association: gene-tissue associations by differential expression of gene across tissues
Measurement: gene expression by in situ hybridization

High expression (953):
HMBOX1, PACRG, GEM, GML, TAPT1, ITPR3, KCNJ14, CD151, SLURP1, MFAP3L, TDRP, EDF1, LXN, FAM135B, SLC5A7, POLRMT, AHNAK2, CYB5R1, DFFA, CASP14, GPR107, PGAP4, ATP6V1G1, MSN, PMP22,
NINJ1, HSPB8, REEP1, TCP1, CD55, CPEB1, CAPN2, SMCO1, LAMTOR1, BSCL2, TTK, HCAR1, MECOM, SLC26A5, CIAPIN1, ARHGAP35, CHP1, RALA, ARL6IP6, DPYSL3, PRRG1, CAST, WTAP, ANKS1A, ARB2A,
ANO10, SLC7A14, ANXA4, LRSAM1, SARM1, BABAM2, ACLY, KRT13, SMAD1, BTBD2, PWWP3B, CFL2, NRAP, NPEPL1, WDR5B, RGS6, TTBK2, UPK3BL1, LRRC14, HTR3A, PDGFD, CEACAM19, SGCB, HSPB1, SLC18A3,
ISOC1, IARS2, HPD, LSM3, PCYOX1L, CHMP3, TNS1, LAYN, ABCA7, PAPPA, TBC1D9B, TRIM16, IL7, RPAIN, GYG1, CAPN1, MARCHF5, PUS7L, TRIM42, PAQR7, PSMB7, ATP5F1D, LYPLA2, SLC35F2, BEAN1,
ARL16, CHODL, ACTR1A, CYP51A1, MCAM, SEC23A, LIMS1, CHRM2, MSANTD3, ADIPOR1, SELENOO, ADAM19, SVIP, MAGEA11, EIF4E2, BCAM, SYNC, SLITRK4, MSH2, GMPR, SRP19, GSR, HAL, SIAE, ITGB1,
NCOA7, NDUFB10, DMP1, CYP2U1, ANXA2, S100A10, IP6K3, TMTC1, RPTN, HCN1, TM2D1, CPNE1, PFKFB4, OR4K1, MTIF3, GLRA4, MFSD8, AGPS, BBLN, CDA, DOCK11, RARRES1, TMPRSS5, HTRA1, ZNF296,
SCAMP3, AGTPBP1, FABP5, KLHL12, TNNT2, MRPL51, EIF4B, SGCA, ATP5MJ, NOL3, PAIP2B, PTGES3, APOA4, NDUFB7, SERINC3, PIP4P1, DIPK1A, SPR, MRE11, SERPINA3, ATP6V1F, UBE2V1, THOP1, PFDN2, RET,
PRAF2, SSR2, DYNLT3, DEGS1, NSG1, OR13G1, NEFL, TULP1, ATP9B, STIP1, GLRX3, P2RX6, POPDC3, TSEN34, UMODL1, EHD3, SLC6A15, TBC1D19, RSPO2, PGS1, MRPL12, CCDC102A, COL14A1, EPC1, TMOD1,
COMMD9, SPDYA, PIP5KL1, STK32A, GABARAP, RNF223, PDHB, PRSS37, TIGD4, IGDCC3, PGLYRP2, SKP1, JAK1, SLC25A39, DSCC1, DCUN1D4, UTP6, SLC38A12, EIF1B, PRELID3B, SFTPC, MMP13, SLC15A5, MICU3, ASIC5,
RFK, NCCRP1, SNIP1, TUSC2, SCAMP1, EPHB2, MPDU1, NAALADL1, ALG2, OAS1, LGALS1, GPR82, TRIM72, MYL6, RAPGEF6, ARL6IP1, AMER1, SLC9A7, KHK, DMAP1, COPB2, FKBP3, EMC9, STMN3, UFSP2,
URB2, LYSMD1, CISD3, GLYAT, SERF2, CALCB, SYT3, ABCA3, CHCHD2, SOWAHD, EIF3K, ATR, SLC30A9, BICD2, APOBR, PSMD13, AK3, PIGO, SLC9A8, QTRT2, CSK, RIMKLA, PCYT1A, SLC10A4, HTRA4,
FLOT2, FANCE, LYPLA1, CYBC1, ALKBH6, SPIRE2, PELI3, PARP16, UBQLN1, EXOSC3, LCOR, MAP3K9, FAM89B, SHISAL2B, NEFH, ATP5PO, TMEM231, PFN3, POMGNT2, KCTD15, SPATA21, EDA2R, CDC34, DIS3, TPD52L3,
EIF5B, SEZ6L2, MIEN1, USP14, AEN, CCM2, BCKDK, PPP2R2B, LMOD2, MRPL47, DDRGK1, AKAP12, HSPB2, PCYT1B, MAP3K13, PPL, UBR1, LIMK2, CADPS, UBE2N, MS4A6A, PDCD6IP, HSPB6, SPATA16, MYLK4,
ENDOD1, IRF9, RAB13, RAB2B, RELB, DOCK8, DUS1L, FAM199X, PSMD7, SOX21, NDUFAB1, EPC2, ANKLE1, RORC, PUM3, SUSD2, COQ3, RTN2, ZFP37, CCDC184, SUCLG1, TMEM234, A4GALT, ANKRD6, TMEM185A,
PBRM1, VARS1, KIF5A, CD99L2, DIO1, MICALL1, TAS1R1, CLINT1, CORO1C, ARHGEF18, MAPRE3, HLA-A, BRD8, DDB2, TRMT1L, GTF2B, C5orf15, SMIM20, FZD8, TTLL12, LIFR, CCDC81, EXOG, PRXL2B, CRYGB,
ACAD9, STAM, DMXL2, C5orf47, MRPS35, SPRYD4, RARS1, UTS2B, SEMA6A, ANKRD35, SPTY2D1, KNOP1, DDX52, INCA1, GYS1, ATOX1, GPHN, CAT, SKAP1, MAP6, NKIRAS1, SSBP2, ADAT2, CPT1A, GLO1,
MRGPRD, FAM120B, ITGA6, ECSIT, LDAH, ATP5MF, KIAA2013, TCP11L1, NEK9, EHMT2, PLEKHG4, NDUFV3, CDK10, UAP1, CFAP221, ACADL, HDDC2, BCL2L13, AGTR2, MT-ND3, SHLD1, SLC28A2, MYO18A, TPRG1L, TMEM43,
SMAD6, VTA1, CCL21, RPP30, MAP1B, SNCG, HAUS2, SIAH3, RNF181, CEP152, GHSR, CIDEC, HADHA, HSD17B7, CPLX1, COPS7B, PRDM4, ATG7, CALN1, LCP1, TIRAP, MRPL52, TAS2R60, TNFRSF21, TBC1D2B,
BDP1, PTOV1, TUBAL3, ECHS1, CYP27B1, SMURF1, DPCD, SYT15, FGFR4, MFN2, TGM1, ENTPD3, LIG4, SH2D3C, PAPSS1, GBGT1, PIGZ, SLC7A2, AKAP6, ZZEF1, SCAPER, HIP1, SIT1, UBLCP1, SEC31A,
AFF3, WWP1, MCRS1, AR, CNNM2, SUPT4H1, PABPC5, ARFGEF1, AGAP1, ISG15, DLAT, CPTP, FSCN3, MYDGF, MTAP, ATIC, OPA1, ENOX2, ELP5, DMRT3, SLC9D1, RYK, LRP11, VWA5A, PSMC2,
SGCD, DNAJC25, TSACC, ZZZ3, MRPS18B, HOXD9, ASPHD2, TARS2, SPSB2, SCN4A, SLC2A6, ABCA5, MRPS21, ZYX, PPM1J, DNAJA3, TNFRSF1A, TRAPPC8, CRYGN, KASH5, SAR1B, HFE, DIPK1B, ADAM9, MVK,
SCPEP1, DNAJC21, ECSCR, SLC25A30, SLC45A4, ZNF2, ARMCX1, TRIAP1, HAPSTR1, VAC14, PSMD11, PAFAH1B1, ZNF519, IRAK3, CLCN6, GORAB, FERMT3, NCKIPSD, CISD1, TMEM126B, ARRDC1, MYO1C, DRC2, HADHB, CTIF,
MRPL54, ZNF654, MTM1, PNPT1, CELA1, COPS8, EIF6, AXIN1, PAQR8, GPR157, IPO4, PIK3R3, WDFY2, TMEM62, CRBN, SLC44A3, HDLBP, ADGRG7, GPT, PPCS, SCG3, ENTPD6, NIT1, WDR1, TRMT10A,
DRC3, MATN3, RAB11FIP5, PRSS12, SUN2, MEDAG, SIGMAR1, CC2D1B, TMEM242, SLC25A12, CLMB, ZNF559-ZNF177, CLDND1, SQLE, CCDC22, SACM1L, DTNBP1, PPP1R14B, CDK2AP1, DHDDS, MMP19, ABTB1, SAMD3, CLEC11A, FLNC,
BLZF1, NXPE3, CISD2, ZC3HC1, KLB, P4HTM, RPL12, FDPS, NOD1, SLAIN1, MIA2, DECR1, PFDN1, NAP1L4, SMPX, GSDMD, NR2C2AP, PRKAR2A, USP5, CNIH1, G0S2, C1QL4, JUN, COPE, MLEC,
NCAPD2, ARF5, NGDN, PSMB1, GBX2, TEX26, UFD1, SLAMF7, COPS5, LENG9, ZNF511, KRT25, STAMBPL1, CHD9, SMG9, SPRTN, SERINC4, NTMT1, HSPE1, PSMC1, PHF1, TRIM68, MORF4L1, LAMTOR2, TSSK3,
KLF7, NAA10, P2RY2, MARCHF1, UBE4B, ARHGEF11, MOSPD1, CDC50A, EIF3B, SPATA46, CSNK1D, KLRD1, OSGEPL1, MRPS7, DHCR7, RNF135, TUBB3, UBE2Q2, RABAC1, DDIT4L, CCS, STK31, EDARADD, MOGS, HOXC10,
PLEKHB2, NDUFV2, GPC2, THEM4, ETFDH, AQP11, POLR1F, ARL5A, SLBP, CCDC68, NDUFA12, FAABTP, LAMTOR4, LGALS8, CDCP2, MPLKIP, TNNI3K, ASTE1, PEX6, COG7, CPN2, TRAF3, POLR3E, NYAP1, FGF18,
AANAT, ADRA2B, VCPKMT, ACAT1, PLCE1, TNNI1, NUTF2, ASPNAT, NSMCE3, ATP11C, ANAPC2, ZBTB25, HGSNAT, DBNL, SYNDIG1, OLFML2B, CADM3, INTS9, RHOF, TEX261, ZCCHC2, TLN1, SLC19A2, RRP7A, COA3,
RHOB, PWWP2B, ANKRD49, H2AZ1, COPG2, CDR2, C3orf62, SKIC2, TMEM14C, GFUS, TBCB, PPP2R2A, KGD4, MPHOSPH8, BLTP3A, CENPQ, GINS4, GPC1, FES, S100B, WDR18, METTL14, SLC27A4, IDNK, DNAJC15,
UHMK1, AMDHD2, TMEM184C, CDC25C, IMPA1, SLC38A4, ZNHIT1, DDI2, COL4A2, GALK1, REEP4, GET3, TMEM184B, WDR76, EML4, PTPN22, EMB, CLASP1, SART3, SNRPN, ZNF469, FABP6, FUT1, WNT10B, CMTM2,
ITGA3, ELMOD1, RPS6KA6, RND3, AHCYL1, PTGDR2, GBF1, ODF2L, GFRA1, ITGA1, LRCH4, CCDC127, CFAP36, CCSER2, ZUP1, NPLOC4, DDX1, MARF1, FITM2, STYXL1, CREG2, UFC1, GPAT4, TRMT13, SPINK5,
WNT8B, GNS, GPX2, NDUFS8, GSTM4, TFB1M, HMG20B, PPHLN1, C8orf33, MRPS33, DNAAF5, TYW5, PRUNE2, SBNO2, PAK2, ATG9A, CASKIN2, TRPC4AP, STIM1, DRG2, LRBA, GTF3C5, CHPF, ACKR1, MRPL43,
MRPL16, CHCT1, MAPK3, NFKB2, ZFP1, ANO6, BBS7, FASTKD1, SLC38A7, ADRA1A, CACYBP, NDUFB6, MYC, CCDC186, SCYL1, METTL4, TRADD, PPP2R5B, RHOA, ERAL1, CCDC34, FSIP2, NUDT7, NSDHL, KATNIP,
TMIGD1, CAPZB, TMEM87A, CEP290, GSDME, LRRC8C, KCNC4, ING3, SUFU, AOX1, BCL6B, RPL5, TMEM205, MTHFD2, FCHO2, GADD45GIP1, GPSM1, MED18, ACADS, ACAT2, SUDS3, FOXA3, CLPB, GSTM3, CFAP52,
KRT28, FLT4, SLC35F6, LSS, PGF, SALL4, NIPA1, ESPL1, CACNG7, MAPKAP1, C1orf159, ZNF605, NUDT17, NIT2, FBRS, DDX51, COG6, TARS1, UTF1, ELP3, PTCD2, SRP14, RAB7B, TUBA3E, RNF157,
NIPAL1, STAP1, TIMM13, FDXR, TK1, MAPK9, CMTM3, CAVIN1, BPHL, DEPP1, TMX3, HARS1, FASN, TBC1D2, WDR70, RETREG1, CSNK2B, OSBP, USP8, PCYOX1, HAX1, MTFR1L, TGIF2LX, APLP1, IFNGR1,
MEN1, TXNRD1, BMPER, TFE3, PHYHIPL, TMUB1, NOP9, TCIM, TMEM147, PYGB, CAMKK1, LOC390937, DDX10, JAKMIP2, HYPK, TMEM102, GUCD1, POMT1, CCDC43, TSKS, ANXA5, MAP2, LATS1, NDUFB8, POLE3,
GOLIM4, PSMD12, NHERF2

Low expression (634):
SUCLG2 RPP25L SLC66A2 HIC1 SAP30BP LAMB1 OR6A2 CALB1 TNRC6B UCMA IYD SDR16C5 CDK14 CNTNAP3 TOP2B CRYZL1 CAMK2A PLCG1 TTYH1 TRANK1 ZC3H6 PHC1 VCAM1 CIMIP5 MYO1B
MANSC1 ELK3 ARGLU1 SBF2 NFIX DDX5 WFDC1 EGFR DPY19L3 PLK2 GARIN1B CXCL14 PCDHGA10 ITGA11 TUB LAMC1 SLC22A6 LHX9 YPEL1 EPS8L2 BCL9 FOS PRKAA2 B3GALT2 GRK3
SERGEF PCDHGA7 ZFP36L1 PARD6B MPPED2 SOX4 ZMYND8 TRPV4 GRIK3 RBFOX1 SLCO2A1 NDST1 BARHL2 SNX15 HOXA6 NXPH3 ACTN2 SMC3 NHERF4 PRKCE LGALSL BHLHE40 GRIK1 ZNF292 RASD2
CYSRT1 LOXL2 SPHK2 SLC13A5 LOC102288414 CISH TSPAN5 HPDL OTOA INTS14 H2BW2 PPP2R2C RINT1 MEIS3 IGSF8 KYNU PLCXD3 LCN10 DOC2A TNC LCA5 FER1L5 CCND2 LRWD1 PABPC4L
UTP15 KANK3 ARNT ACTRT3 VRK1 KRABD3 SAMD5 NKTR ERAP1 OPCML RGS8 TRPC3 MBD4 UQCC4 ETS2 KRTAP15-1 SRSF2 RGS12 TBCK RNF114 PLK5 DNTT PPP1R16A STXBP2 SOX2
PNPLA1 ATXN7L1 DAPK1 NLRP2 GBP5 HLF TCN2 ZNF428 FGFR3 EFTUD2 KL PCDHGA8 PPIC PUM2 FOXJ2 LGR6 ARHGAP29 FHIP1B CDH11 SMARCC2 CDK19 USF3 RLN1 SYBU ENOPH1
TWIST2 SLC16A11 PDXP ANKRD34A QPCTL SPHKAP CADM2 C16orf90 ZNRF1 DENND2B FADS2 CYB5A UBXN10 PTPRB KCNF1 CNOT3 CDC6 CCNY C16orf96 GDPD2 ARX LURAP1 WNK2 NEMP2 PGGT1B
DLG3 PNLIPRP2 DNER PEX2 YEATS4 TPRKB SAP130 SFXN3 KLF5 ZNF786 AGAP2 KIF24 EPOR FAM20A FBXL5 ZNF664 PNISR KCNC1 MMP14 SELPLG TAF6 AKR1C4 KRT24 SRSF9 MDM4
RB1 CA12 FRMPD2 CUTC RCVRN ZFYVE21 KIF4A ALDOB GATC DUSP3 EFNA2 SLC35D4 ARMC10 IL10RB COCH MOV10 CXADR HMGN1 ARSB NHLH2 SPAG5 ZNF280B SV2A PCP4 PRKG1
SELENOV LRFN5 PISD SAXO1 CD300LB MDH1 STOX2 ARFGAP2 POLR2K FKRP C19orf44 CYP46A1 GPR20 FAP TMEM91 SSTR1 PLA2G3 USP2 RBM14 ZNF830 FXYD5 IGFBP4 OR51F2 STK38 TNRC6C
OR10A2 RAB28 YWHAE GALNT14 TMEM164 WIPF2 NTRK1 PRRG3 BAHCC1 TOB1 TLE2 TRIML1 ATF7 SRCAP FUCA1 CD200R1L EIF2AK4 ASIC3 CTSF OTUD6A UCHL5 LRP6 RASSF10 CCNT1 NLRC4
IGFBPL1 COL19A1 RMDN1 ATF5 VSIR PCDH18 SNX33 SCP2D1 CASD1 ARL6IP5 SYNGR3 STUM PPP3CB PDX1 ADAMTS10 KCNK10 C11orf58 FOXF2 SAFB FBXO48 PRDM14 SH3KBP1 NCOR1 HOXA9 ADAMTS9
PTCRA ARL4A RTL6 KLF4 VPS33A WDR33 GKN1 MDGA1 GPRC5C PWWP2A FCSK B4GALT4 DLX4 GPR153 CD300LD YTHDF3 SLC6A1 ADAMTSL1 DGKB RNF215 EPCAM DLG1 GABPB2 PDE6C SPG21
ATAD5 EIF4EBP1 WEE1 MND1 CBLL1 TDO2 CD300A PBX2 SMC4 ZIC1 CTNNB1 PDIA5 CDK2 CYP2C8 LCN6 TMEM240 RANGAP1 CAPN6 CSTF3 PLEKHG6 CYP11A1 ZEB2 IGFBP5 DLL4 IFITM3
NCAM2 TGS1 RNF183 RPE65 SAA2-SAA4 RDH10 ATP13A5 SLC35A1 MPP3 ARK2N FAM107A SETX DYNC2H1 MFSD12 TCP11X2 PIM1 SLC1A3 ZMIZ2 FGF14 C1QC EXD2 BAIAP2 HYOU1 DNM1 TMEM178A
BCLAF1 ZNF551 BLNK C1QTNF9B OCLN CCR8 ARHGAP27 GJB2 ACOX1 TENT2 CADPS2 TTC14 CRTC3 AASS BHLHE23 SPEN ZNF865 PHIP SLC11A1 RIPOR2 GSC2 FBXL14 SYNE2 HIVEP2 UNK
MARVELD1 KCTD20 DEUP1 LAG3 EIF2AK2 RXFP1 GLIPR1L2 PTAR1 PPP1R11 ETV5 SLC22A1 BBX TRPC7 CHRAC1 MTARC2 CLIP2 IL1RAPL2 MAP3K21 ERO1A CD68 ANKRA2 NTAN1 LRCH2 TIAL1 TSPAN14
RBM10 GJC1 PCDHGA5 CDH7 DRD1 CDK5R1 IL17RA ZNF717 FAM234B CTNNA2 TTYH3 CD37 GPR146 ARG2 SRSF6 ADAMTS13 SMNDC1 EFS RS1 CASP7 AUTS2 SH2D7 PCDHA1 RETREG2 SLC6A17
BPTF C5orf34 ZNF12 TGFB1 NUP107 MALT1 CECR2 USP7 SASH1 COBLL1 VHL CUL1 TMEM176B PHC3 PDE5A CLP1 LHFPL2 DGAT2 TIAM2 CMIP ZMYM4 ABHD15 KIAA0825 UQCC2 IFITM5
ZFP92 SYNPR NCEH1 CFB PPP1R1A POP4 CSRNP3 AFAP1L1 SP4 RSBN1 FOXO3 SPMAP2L RGMA ITPRIPL2 PDSS1 EDNRA C1QTNF4 DTX3 TFAP2D SEPHS2 RPS6KA2 SLC8A1 NOB1 PTHLH KIRREL3
ASH1L CTBP1 TSPOAP1 SOX8 RTN4R PRSS57 LRATD2 SEPTIN5 HNRNPC ARNT2 ACOT2 CLDN17 PTPMT1 CHERP RILP SRFBP1 SHISA7 OSMR RGN RFLNB CTH METTL2A NCDN HIGD1B SREK1
APPL2 KRTCAP3 UBL3 PAOX RELL1 CYP1A1 DOCK2 ARHGEF25 SNCB NDFIP1 ZMYM5 CLMN TBCE SMPD3 OR5AR1 FOXD1 UGT2A1 LRTM1 SIRAL2 NFYA MYO1H SLF2 NPY CTDSP2 BNIP5
SLC2A13 IFT38 SPTBN1 SUMO2 SPATA32 MRPL1 ITCH HOXC9 UNC80 DCAF11 PBXIP1 ELF1 SMARCD1 MCOLN3 CPSF7 HTR5A BMP2 ZC3H4 MAN1A2 KREMEN1 TRAK2 ITGB6 CEBPA RAI1 FLI1
ALDH6A1 CNPY1 HIF3A ZNF205 BEX4 RRM1 DDX4 SERPINA9 ARHGEF39 LRRC8A USP10 CYS1 GRIA2 GLCE TOE1 BMP4 AURKA SAP18 NOTO SPMAP1 TCEANC RXFP3 CFP ZER1 ITGB8
PARP12 PPRC1 NNAT MGAT5B CIRSR LRTM2 GSTM2 RBM20 SEC63 VASH2 TFAP2C ERBB4 ERG SMAD2 CLK4 RBM5 NEIL1 USHBP1 POLB CCT2 ABL1 VOPP1 ARMC12 DYRK1A DNAJC4
STXBP3 PSAP NCF2 C1orf185 PCDHA10 SEMA3E PPME1 LPL CHRNB2
